Organism: Mus musculus
Source: miEAA, GO Annotations mature

microRNAs (11):
mmu-miR-124-3p, mmu-miR-141-3p, mmu-miR-149-3p, mmu-miR-181a-5p, mmu-miR-181c-5p, mmu-miR-223-3p, mmu-miR-223-5p, mmu-miR-467b-5p, mmu-miR-511-5p, mmu-miR-7116-5p, mmu-miR-99a-5p

microRNA set: negative regulation of inflammatory response (GO:0050728)
